Disease: Irritable bowel syndrome with diarrhea
Species: Homo sapiens
Database: DisGeNET, all sources
UMLS: C0348898
Class: Disease or Syndrome

Score below 0.1, mostly text-mined (19):
VCL CELA1 IL10 MT-ATP6 OPRM1 PPP2R5C RET SLC6A4 TJP1 TNF TRC-GCA24-1 CELA3A PATJ SEMA6A NHERF4 KLB MIR144 MIR29A OCLN
